Organism: Homo sapiens
Source: Harmonizome dataset HMDB Metabolites of Enzymes
Set type: metabolite
Association: protein-metabolite associations by manual literature curation
Measurement: association by literature curation

Genes (34):
- APOA1 (apolipoprotein A1)
- APOA4 (apolipoprotein A4)
- APOA5 (apolipoprotein A5)
- APOB (apolipoprotein B)
- APOC3 (apolipoprotein C3)
- APOE (apolipoprotein E)
- CD36 (CD36 molecule (CD36 blood group))
- CEL (carboxyl ester lipase)
- CES1 (carboxylesterase 1)
- CETP (cholesteryl ester transfer protein)
- CPT1A (carnitine palmitoyltransferase 1A)
- CPT1B (carnitine palmitoyltransferase 1B)
- CPT2 (carnitine palmitoyltransferase 2)
- DGAT1 (diacylglycerol O-acyltransferase 1)
- DGAT2 (diacylglycerol O-acyltransferase 2)
- LIPA (lipase A, lysosomal acid type)
- LIPC (lipase C, hepatic type)
- LIPE (lipase E, hormone sensitive type)
- LIPF (lipase F, gastric type)
- LIPG (lipase G, endothelial type)
- LPL (lipoprotein lipase)
- MGLL (monoglyceride lipase)
- MOGAT1 (monoacylglycerol O-acyltransferase 1)
- MOGAT2 (monoacylglycerol O-acyltransferase 2)
- MOGAT3 (monoacylglycerol O-acyltransferase 3)
- MTTP (microsomal triglyceride transfer protein)
- P4HB (prolyl 4-hydroxylase subunit beta)
- PLB1 (phospholipase B1)
- PNLIP (pancreatic lipase)
- PNLIPRP1 (pancreatic lipase related protein 1)
- PNLIPRP2 (pancreatic lipase related protein 2 (gene/pseudogene))
- PNPLA3 (patatin like domain 3, 1-acylglycerol-3-phosphate O-acyltransferase)
- PNPLA4 (patatin like domain 4, phospholipase and triacylglycerol lipase)
- SLC27A1 (solute carrier family 27 member 1)

Gene list: TG(18:1(11Z)/18:1(9Z)/20:2n6)
Link: http://www.hmdb.ca/metabolites/HMDB49290
